# rRNA (adenine-N1-)-methyltransferase activity

Organism: Rattus norvegicus
Source: Gene Ontology annotations
Aspect: molecular function
Evidence codes: IBA biological aspect of ancestor

Catalysis of the reaction: S-adenosyl-L-methionine + adenine(645) in 25S rRNA = S-adenosyl-L-homocysteine + N(1)-methyladenine(645) in 25S rRNA.

Genes annotated directly (1):
- Rrp8 (ribosomal RNA processing 8): enables, IBA

Identifier: GO:0106142
Parent terms: is a rRNA (adenine) methyltransferase activity
